Set: APP
Organism: Homo sapiens
Source: Harmonizome dataset Hub Proteins Protein-Protein Interactions
Set type: hub protein
Association: protein-hub protein associations from aggregated protein-protein interaction data
Measurement: association by data aggregation
amyloid beta (A4) precursor protein. This gene encodes a cell surface receptor and transmembrane precursor protein that is cleaved by secretases to form a number of peptides. Some of these peptides are secreted and can bind to the acetyltransferase complex APBB1/TIP60 to promote transcriptional activation, while others form the protein basis of the amyloid plaques found in the brains of patients with Alzheimer disease. In addition, two of the peptides are antimicrobial peptides, having been shown to have bacteriocidal and antifungal activities. Mutations in this gene have been implicated in autosomal dominant Alzheimer disease and cerebroarterial amyloidosis (cerebral amyloid angiopathy). Multiple transcript variants encoding several different isoforms have been found for this gene. [provided by RefSeq, Aug 2014] (NCBI Entrez Gene Database, 351)
Link: http://www.ncbi.nlm.nih.gov/gene/351

Genes (187):
SRGAP3, COL25A1, GSK3A, THY1, CST3, ITM2A, PPID, TAF9, CNTN1, CNTN4, TP53BP2, SERPINE1, APLP2, SHC3, HSP90B1, SNCB, GFAP, APBA3, F9, HYOU1, LINGO1, TM2D1, GSN, NAE1, NF1,
FOS, MAPK8, INSR, NCSTN, NUMBL, NFASC, FBLN1, COL4A5, PCBD1, CTSD, GSK3B, BGN, AGRN, KLK6, CALU, LAMA1, STX12, MAT1A, FLOT1, FYN, EPB41L3, KLC1, CASP3, DNAH1, CBFB,
MAP3K5, HSPG2, APBB3, PDIA3, SLC5A7, SNCA, COL1A2, HGS, CDK1, HSPA5, SMUG1, TUBB, RAB11A, LRP1B, MAPT, YWHAZ, HSPA8, DNM1, LRP1, CASP6, BACE2, ATP2B2, BLMH, MAPK8IP1, SRC,
APP, APBB1, NID1, IDE, UCHL1, CASP8, SERPING1, ITM2B, ACTB, PRSS2, COL4A2, CDK5, PGAM1, CPE, PRNP, PPP1R2, SLC40A1, TTR, APBA2, YWHAB, NUMB, MAPK9, RAP1A, MAPK8IP2, BCAP31,
OAT, CAV1, EPB41, DAB2, HSP90AA1, TGFB1, NEFL, LDLRAP1, RCN2, MAPK10, PDIA6, CLSTN1, NGFR, GAPDH, APLP1, NEDD4, PIN1, NCAM1, PPIB, HADHB, DDX11, GABBR1, SET, SHC1, F12,
BACE1, TGFB2, GPC1, APPBP2, NECAB3, COL4A3, COL4A1, SPARCL1, COL4A6, NSF, HSD17B10, PSEN1, GAPDHS, TMCC2, HSPA4, ABL1, GRB2, HTRA2, CHRNA7, MAP3K11, APBA1, HOMER3, STX1A, ADAM17, CLSTN3,
MDM2, MBP, APOE, SERPINA3, CAT, TNC, CLU, STXBP1, APOA1, HOMER2, DAB1, ACHE, SPON1, SPTAN1, PRSS3, GTF2F2, TNFRSF21, CALR, ERP44, CASP4, A2M, XIAP, CANX, CSNK2A1, PITRM1,
PSEN2, APBB2, HMOX2, GANAB, KAT5, KNG1, CNTN3, JUN, PPIA, CTRB1, CRYAB, MYH9
